Organism: Drosophila melanogaster
Source: Alliance of Genome Resources curated wild-type expression

Genes expressed here (1):
- dpr1 (defective proboscis extension response 1): (adult stage, in situ reporter); (adult stage, in situ reporter) PMID:11978823

Structure: chemosensory ventral double row bristle
Multiply innervated, recurved chemosensory bristle of the ventral row of double row wing sensilla (Hartenstein and Posakony, 1989).
Identifier: FBbt:00100108
Parent terms: is a mechanosensory chaeta; is a wing margin taste bristle; is a ventral double row bristle
